# virion binding

Organism: Rattus norvegicus
Source: Gene Ontology annotations
Aspect: molecular function
Evidence codes: IBA biological aspect of ancestor; IMP mutant phenotype; ISO sequence orthology

Binding to a virion, either by binding to components of the capsid or the viral envelope.

Genes annotated directly (2):
- Siglec1 (sialic acid binding Ig like lectin 1): enables, IBA; ISO
- Nectin1 (nectin cell adhesion molecule 1): enables, IMP PMID:12584355

Genes annotated directly: enables, ISO (4):
Hipk2, Apcs, Ptx3, Tsg101

Shown not to apply (1):
- Crp (C-reactive protein): enables, ISO

Identifier: GO:0046790
Parent terms: is a protein binding
